Gene-disease associations from all sources, text mining included, DisGeNET
Organism: Homo sapiens

Ehlers-Danlos syndrome type 2: COL5A1, COL5A2, COL2A1, FN1
Ehlers-Danlos syndrome type 5: FLNA, LOX
Ehlers-Danlos syndrome type 6: PLOD1, FKBP14, P3H3, P3H4
Ehlers-Danlos syndrome, cardiac valvular form: COL1A2
Ehlers-Danlos syndrome, type 3 (disorder): TNXB, COL3A1, CYP21A2
Eiken Skeletal Dysplasia: PTH1R
Elastofibroma: CD34, ELN, FOLH1, TNC, POSTN
Elbow hypertrichosis: KMT2A
Elbow stiff: SETBP1, ROM1, SET
Electrocardiogram J wave: CACNA1C
Electrocardiogram atrioventricular block complete heart block: ATP8, TRNL1, PTPN11, RRM2B
Electron transfer flavoprotein-ubiquinone oxidoreductase defect: ETFA, ETFB, ETFDH
Electronegative electroretinogram: RS1, CABP4, CACNA2D4
Electrooculogram abnormal: ATXN3
Elejalde Disease: MYO5A
Elevated 7-dehydrocholesterol: DHCR7
Elevated 8(9)-cholestenol: EBP
Elevated 8-dehydrocholesterol: EBP
Elevated CSF dopamine level: DDC, FIGNL1
Elevated CSF neopterin level: PNPT1
Elevated N,N-dimethylglycine level: DMGDH
Elevated aldolase level: HSPG2, TGFB1, TOR1AIP1, STRN4, FKRP
Elevated alkaline phosphatase of hepatic origin: GPR35, MST1, TCF4
Elevated amniotic fluid alpha-fetoprotein: NPHS1, OCRL, PRPS1, MKS1
Elevated apolipoprotein A-II level: LPL
Elevated apolipoprotein B level: LPL
Elevated brain N-acetyl aspartate level by MRS: SLC35A2
Elevated brain choline level by MRS: EXOSC9, NGLY1
Elevated carcinoembryonic antigen level: CSF2RA, CSF2RB, INHBA, OAS1
Elevated carcinoma antigen 125 level: FLI1, INHBA
Elevated circulating catecholamine level: SDHC, SDHD, SLC25A11
Elevated circulating ribitol concentration: RPIA
Elevated coagulation factor V activity: AHCY
Elevated gamma-glutamyltransferase activity: G6PC, GPC1, SLC25A13
Elevated hepatic iron concentration: BCS1L, CP, PIGA, GLRX5, STEAP3
Elevated hepcidin level: TMPRSS6
Elevated intracellular cystine: CTNS
Elevated maternal serum alpha-fetoprotein: ITGA6, ITGB4, OCRL, PLEC, VPS11
Elevated plasma acylcarnitine levels: SLC25A20, ACAD8, ACAD9, SLC52A1, TANGO2
Elevated plasma branched chain amino acids: BCKDHA, BCKDHB, DBT, DLD
